Rickettsia helvetica: curated Gene Ontology annotations
Source: UniProt-GOA
Evidence codes: ISS sequence or structural similarity

DNA polymerase activity (molecular function, GO:0034061)
- polA (DNA polymerase I): enables, ISS
